Organism: Mus musculus
Source: singleCellBase
Tissue: Colon

Markers, PMID 32970988 (1):
Eea1

Cell type: Early endosomes, Colon
Papers: Macrophages Maintain Epithelium Integrity by Limiting Fungal Product Absorption
